Organism: Homo sapiens
Source: Enrichr library Jensen TISSUES
Set type: genes or proteins expressed in a tissue or cell type
Resource: http://tissues.jensenlab.org/

Genes (13):
- IFNA10 (interferon alpha 10)
- SLC35B3 (solute carrier family 35 member B3)
- IFNA4 (interferon alpha 4)
- TAF15 (TATA-box binding protein associated factor 15)
- MAPRE3 (microtubule associated protein RP/EB family member 3)
- CHST7 (carbohydrate sulfotransferase 7)
- IFNA2 (interferon alpha 2)
- IFNA1 (interferon alpha 1)
- B3GNT4 (UDP-GlcNAc:betaGal beta-1,3-N-acetylglucosaminyltransferase 4)
- FUT9 (fucosyltransferase 9)
- CD19 (CD19 molecule)
- FUT7 (fucosyltransferase 7)
- B3GNT2 (UDP-GlcNAc:betaGal beta-1,3-N-acetylglucosaminyltransferase 2)

Set: NAMALWA_cell
